Organism: Homo sapiens
Source: Harmonizome dataset CCLE Cell Line Gene Expression Profiles
Set type: cell line
Association: gene-cell line associations by differential expression of gene across cell lines
Measurement: gene expression by microarray

High expression (357):
RRAD, ADAMTSL3, RSPH9, MMP24, UBR4, PSORS1C3, IFFO2, ALPK3, ABHD12, LOC100507487, ASTN2, CDR2, ZNF83, GALNT14, SERPING1, SLC28A1, GFRA1, FARP1, ANO6, DRAM1, ABTB3, B4GALNT2, DERA, ACKR3, PAPLN,
PSORS1C1, NKAIN4, KCNIP1, RELN, LINC00313, KIAA0513, DNM2, PPP1R3B, ZDHHC7, MINDY2, RASSF4, ADAMTS9-AS2, EDN1, ADRB2, MTMR10, RUSC2, RBCK1, TSPAN2, CELSR1, COXFA4L2, PDE11A, TNFAIP6, DCDC2, CCDC148, CD151,
SYT13, CRHR1, TMEM44, SHISA9, SIRPA, IL10RB, CCL11, FLJ16779, DEPP1, BIVM, MAMDC2, NOX4, TAS2R3, ALPK2, DYSF, MDGA1, MICAL3, EGLN3, ARHGEF28, PDGFB, CDK2AP2, GOLGB1, PLA2G4C, ADAM10, SLC15A4,
DNAJB13, C1QL1, SLC23A3, PDZK1IP1, PLEKHH2, SPAG4, GAL3ST1, ARRDC3, HNF1B, HLA-G, CARD10, SEMA5B, HOATZ, TJP1, BTAF1, NIPAL3, BBS10, AP1S3, SHANK2, PTPRB, NEK6, KCTD11, ACSM5, MTMR2, PLEKHA2,
FAM149A, TRAM1, DPY19L1P1, CYP3A5, TNFRSF19, JAK1, UBD, PADI2, POGLUT2, PLCB4, EDEM2, KL, TPT1-AS1, SLC41A2, P2RX4, C5orf15, GRID2, RGS12, PPP1R9A, FLG, PISD, TBC1D22A, RBM43, BIRC2, HILPDA,
TMEM35B, TOP6BL, IAH1, THRB, RNASET2, KIF12, TMCC1, DAPK1-IT1, SCTR, CCDC146, KCNJ8, TTBK2, SYTL2, CD70, AGBL2, TLR3, OR12D2, TNFSF9, MATN2, SLC44A3, ABLIM3, PACS1, ANKLE2, AK4, SLC35B3,
SACS, NAP1L1, CRISPLD2, SUPT20H, PSAP, P4HA1, GLS, APP, ABCB1, RIC8B, PITPNM1, CCNYL2, UACA, SFRP4, AHNAK, CRYAA, EYA3, FBLN7, SMAD7, TRIM6, SPOCK1, CDHR1, CCDC82, WBP2NL, JPT2,
TYRO3P, PRPS1, DIP2A, RBKS, CNOT11, ABCC9, ZNF805, CSNK1G1, SMARCAL1, ADAMTS5, ZP1, ODAPH, S1PR1, ELFN2, LOC401317, IKBIP, TM2D2, WASHC4, LEPROT, LOC692247, TMEM217, CPNE8, PAWR, SYCE1L, COXFA4L3,
ATP10D, LINC00475, TLCD4, BTN2A2, BTN3A1, COL4A2, ARHGEF10, LATS2, AHSA2P, TMEM63B, GUCA1C, MBNL2, SETD4, INHBA, POFUT4, DAPK1, KDM3A, ELOVL7, MYOM3, WWC1, ZDHHC8, EHD4, COL4A1, GCC2, SGCE,
CFLAR, CDK15, PRSS23, BLZF1, MYBL1, MAP3K7CL, KMO, UBA6, HOGA1, DDB2, CUL7, PSG3, RASSF7, KIRREL3, NEURL3, PDXK, SHFL, ERAP2, DHCR24, RDH13, ITSN1, SLC2A1, HM13, ATP9B, JADE1,
SUPT3H, TSC22D1-AS1, VEGFA, DTD1, NUAK2, RASA1, KBTBD11, P4HA2, PIGB, MDGA2, GPR176, IRS2, UXS1, SRGAP1, RAB42, RPL23AP32, UGT1A6, ENTPD7, CACNB3, TMEM50A, FIBCD1, RNF170, MPC2, NPR3, IRF7,
EGOT, SPATA18, PCSK5, RASD2, CFAP58, COX7A1, SPATA31G1, RNF149, PREX2, GGTLC1, NOL3, INSIG2, OR7D2, CHST14, EPDR1, GPIHBP1, AIF1L, GADD45B, TSPAN31, HIVEP1, RAD54B, ZDHHC17, CLEC4E, GAS2L3, OLA1,
BCLAF3, TSC22D2, ARRDC4, EFHB, NRCAM, LRRC61, SEMA6A, PICALM, SLC9D1, SYNPO, NFKBIZ, CNDP2, MYO1E, C8orf34, SIK1, ZNF337, DPY19L2, CFAP221, HTRA4, POU5F1P3, ERBIN, PPME1, PROP1, PPM1H, FSTL3,
PSG1, LINC02877, EPS8L2, OXR1, CA12, SLC16A4, STAMBP, LRRFIP1, ADGRG1, PPFIA4, BTBD10, ITGAV, STK25, CRYZL1, MT1F, UGCG, AGPAT4, LOC100270804, SLC35E1, HERPUD2, MT4, SMPDL3A, LOC100507537, APBA1, ACTR1B,
LOC100506526, SLC66A3, PAM, EPB41L4A, C2CD3, TRPC4, LOC728730

Low expression (348):
ALDH9A1, ROR2, TAF3, ZNF497, RTN4IP1, MON1A, SLC25A44, ZNF771, H4C6, COA7, TSEN2, SLC25A25, HMGA1, RDH11, B3GALT1, HIVEP3, GABRA2, BEND3, LOC100652972, GTF2A1, TRAV9-2, GLRX5, FLRT1, ERH, ADCK1,
AHSA1, LOC285000, ACACA, RTRAF, CNST, U2AF2, ABCC5, ATRIP, RAD54L2, SLIRP, MEGF9, YLPM1, KCNG3, E2F2, DOT1L, NAF1, PGD, AIM2, ING2, DCXR, HTR5A, LYRM2, DANCR, SLC46A2, PPA2,
RAB39A, CARD18, DDN, WDR82, TOMM5, EXTL3, EIF4E, LOC100505555, TFF2, PDP2, C21orf58, NCAPD3, CPSF2, H2AZ1, SENP5, PM20D1, C1QTNF2, CIPC, SCAP, C15orf32, LRRC45, RBBP8, NEUROD4, EIF2S1, AP1AR,
CDC25A, ALAD, TXNDC16, PCDHGA11, LOC100506371, ILF2, DCK, FAM171B, DDX6, LTV1, CHCHD4, SLC25A33, TIMM8B, FABP3, NDUFAF4, NCOA7, MIR99AHG, AKIRIN1, EXOG, KBTBD8, PKD2L1, LOH12CR2, ZMYND19, CTPS1, CIBAR1-DT,
CBX8, LRRC56, ZPBP2, ACOT11, LEKR1, INCENP, ODF4, PDE12, SHQ1, DTD2, FDXACB1, FZD9, HCFC1, DKFZp434L192, GPR78, SSX2IP, OR6W1P, SCPEP1, SLC25A19, NDUFC1, TRDN, ADGRG5, RNASE11, HSP90AA1, RPL27A,
HSPBAP1, LOC100506571, CAMKMT, SNRPD1, MYL3, TMEM135, GJC2, SNX27, FDX1, NOL6, DDX24, ZBTB37, FGR, ZBTB49, FANCM, C20orf144, UFSP1, LINC01551, LRP8, GPD1L, IKZF5, CAPS2, PLRG1, ALKBH1, STX6,
NR1I3, BDH1, PIGM, PYGO2, CAMK2A, TIGD2, ARIH2, NUCKS1, TMEM53, MIIP, DCPS, PCDH18, LOC648987, KIAA0586, CHD4, MMACHC, PALM3, PAICS, IPO13, NR6A1, ABCE1, SLC13A4, HNRNPL, FBXO10, GSR,
KLHL18, ACVRL1, PAGE5, AP5M1, C15orf61, SERPINA6, ZACN, HSF2, EPM2A, FCN3, LYSMD4, PSMD11, RRS1, NXNL1, RPP14, CCDC34, EIF2B3, PIK3R3, ABHD6, NDUFAB1, H3C3, URB2, ETFDH, CEP76, PSMA3,
LRRC39, PRSS35, OR2B2, FOXK2, INTS15, KCNS1, COG2, ZGLP1, ANGEL1, OR2W1, LETM1, GABRG2, IDH3A, IL4, MRPL42, PPP1R14D, MEPE, EPYC, UQCRC2, QRSL1, PRAC2, PSME4, MAP1LC3C, FRAT1, HOXD11,
TNS4, EDEM3, WDR62, UBE3D, MLLT1, F13A1, LINC00685, CHAC2, MYLK-AS1, ATP5MJ, MAGI1, LOC100506790, HDAC2, LOC100505870, POMGNT2, GP9, THRAP3, PRORP, WDR88, TBC1D29P, TEX13B, NDUFB1, LOC100505841, PRKG2, NDUFS6,
LOC100294362, STEAP4, ERCC6L2-AS1, USP46, NEURL1, BCKDHB, PRL, TULP4, CHRM1, ZNF850, SF3B5, LOC100289361, CYP2B7P, LOC100130503, HADH, OLFM2, TREML3P, MPHOSPH6, ASIC3, SDAD1, MAFG-AS1, DMAC2L, CEP128, SEPHS2, PENK,
PRMT3, ZRANB2-AS1, H2AX, CSF3, PPP6R1, VHL, ADH7, IRAG2, REPS1, ABCD1, IL24, SPIB, CIRBP-AS1, PDSS2, PIP5K1A, SNRNP25, ANKS4B, PDIA2, MCL1, SLC25A5, NWD2, ANKLE1, TOP1, CBX4, AQP5,
NCOA1, CPA6, TDH, HIF1A, SLC45A2, HNRNPAB, TAC3, ZNF551, POLR3K, TMEM201, PDLIM3, OGFOD1, PIGY, DSCC1, C1QC, CD5L, GATA4, PDSS1, RCL1, CCDC85C, QSOX2, ACP3, CA11, BRMS1L, KCNC3,
SFXN2, DAP3, THUMPD3, IL31RA, POLR3G, CHMP7, YY1, NRG3, LRR1, TSGA13, NEDD8, LOC253573, ARHGEF26-AS1, LINC01550, IGKC, TTTY5, SIK3, CEP78, DPYS, FOXD1, RTTN, RPP40, E2F3

Gene set: RCC10RGB
A immortal human kidney-derived cell line cell that has the characteristics: Kidney carcinoma from a Japanese patient. Cell growth is slow. (Cell Line Ontology, CLO_0050890)
